ABalap
Caenorhabditis elegans, Alliance of Genome Resources curated wild-type expression

embryonic cell

Identifier: WBbt:0006101
Parent terms: is a embryonic cell

Genes expressed here (19):
- unc-40 (Netrin receptor unc-40): (Nematoda Life Stage, in situ reporter) PMID:8861903
- scc-1 (Sister chromatid cohesion protein 1): (Nematoda Life Stage, immunohistochemistry) PMID:12808038
- inx-3 (Innexin-3): (Nematoda Life Stage, immunohistochemistry) PMID:12679112
- tbx-37 (T-box protein 37): (Nematoda Life Stage, in situ reporter) PMID:15056620
- nhr-2 (Nuclear hormone receptor family member nhr-2): (Nematoda Life Stage, in situ reporter) PMID:9133437; (Nematoda Life Stage, immunohistochemistry) PMID:9133437
- tbx-38 (T-box protein 38): (Nematoda Life Stage, in situ reporter) PMID:15056620; (Nematoda Life Stage, immunohistochemistry) PMID:15056620
- egl-18 (Putative transcription factor egl-18): (Nematoda Life Stage, in situ reporter) PMID:11532911
- plp-1 (Transcriptional activator plp-1): (Nematoda Life Stage, immunohistochemistry) PMID:19084000
- cnd-1 (Neurogenic differentiation factor 1): (Nematoda Life Stage, in situ reporter) PMID:10976055; (Nematoda Life Stage, in situ reporter) PMID:18587405
- sdz-33 (F-box associated domain-containing protein sdz-33): (Nematoda Life Stage, in situ reporter) PMID:15581881
- elt-6 (Transcription factor elt-6): (Nematoda Life Stage, in situ reporter) PMID:11532911
- sdz-4 (F-box domain-containing protein): (Nematoda Life Stage, in situ reporter) PMID:15581881
- mes-3 (Polycomb protein mes-3): (Nematoda Life Stage, immunohistochemistry) PMID:11729149
- mrg-1 (Mortality factor related protein 1): (Nematoda Life Stage, immunohistochemistry) PMID:17215300
- ceh-13 (Homeobox protein ceh-13): (Nematoda Life Stage, immunohistochemistry) PMID:9334268; (Nematoda Life Stage, immunohistochemistry) PMID:10068646; 1 more
- sun-1 (Sun domain-containing protein 1): (Nematoda Life Stage, immunohistochemistry) PMID:15100407
- ceh-43 (Homeobox domain-containing protein;Homeobox protein ceh-43): (Nematoda Life Stage, in situ reporter) PMID:11747075
- sdz-36 (SKN-1 Dependent Zygotic transcript): (Nematoda Life Stage, in situ reporter) PMID:15581881
- glp-1 (glp-1/Notch intracellular domain): (Nematoda Life Stage, immunohistochemistry) PMID:8168128
